sarcoidosis upregulated
Homo sapiens, miEAA, Published Diseases mature

microRNAs (192):
hsa-miR-563, hsa-miR-548d-5p, hsa-miR-29b-1-5p, hsa-miR-125b-1-3p, hsa-miR-302e, hsa-miR-593-3p, hsa-miR-944, hsa-miR-320c, hsa-miR-1257, hsa-miR-483-3p, hsa-miR-133a-3p, hsa-miR-181a-5p, hsa-let-7d-3p, hsa-miR-30d-5p, hsa-miR-924, hsa-miR-200a-5p, hsa-miR-432-5p, hsa-miR-517a-3p, hsa-miR-130b-5p, hsa-miR-548j-5p, hsa-miR-1268a, hsa-miR-10b-5p, hsa-miR-30c-5p, hsa-miR-505-3p, hsa-miR-369-5p,
hsa-miR-154-5p, hsa-miR-154-3p, hsa-miR-26a-2-3p, hsa-miR-1246, hsa-miR-520d-5p, hsa-miR-1260a, hsa-miR-302d-3p, hsa-miR-135b-5p, hsa-miR-302f, hsa-miR-29c-5p, hsa-miR-520c-3p, hsa-miR-30e-5p, hsa-miR-637, hsa-miR-32-3p, hsa-miR-136-5p, hsa-miR-935, hsa-miR-507, hsa-miR-548b-5p, hsa-miR-548k, hsa-miR-615-3p, hsa-miR-324-3p, hsa-miR-1244, hsa-miR-516b-3p, hsa-miR-584-5p, hsa-miR-373-3p,
hsa-miR-105-3p, hsa-miR-95-3p, hsa-miR-342-3p, hsa-miR-1279, hsa-miR-885-5p, hsa-miR-200c-5p, hsa-miR-632, hsa-miR-151a-3p, hsa-miR-517b-3p, hsa-miR-26a-1-3p, hsa-miR-9-5p, hsa-miR-148a-5p, hsa-miR-337-3p, hsa-miR-320d, hsa-miR-199a-5p, hsa-miR-1908-5p, hsa-miR-27a-5p, hsa-miR-502-5p, hsa-miR-302c-3p, hsa-miR-409-3p, hsa-miR-521, hsa-miR-376a-5p, hsa-miR-548a-5p, hsa-miR-339-5p, hsa-miR-519e-3p,
hsa-miR-649, hsa-miR-555, hsa-miR-302c-5p, hsa-miR-302b-3p, hsa-miR-92b-3p, hsa-miR-556-3p, hsa-miR-30a-5p, hsa-miR-569, hsa-miR-93-3p, hsa-miR-1290, hsa-miR-509-3p, hsa-miR-100-5p, hsa-miR-624-5p, hsa-miR-331-3p, hsa-miR-630, hsa-miR-548b-3p, hsa-miR-615-5p, hsa-miR-1267, hsa-miR-206, hsa-miR-562, hsa-miR-892a, hsa-miR-186-5p, hsa-miR-211-5p, hsa-miR-187-3p, hsa-miR-548c-3p,
hsa-miR-519b-3p, hsa-miR-1258, hsa-miR-29b-3p, hsa-miR-25-3p, hsa-miR-576-3p, hsa-miR-132-5p, hsa-miR-544a, hsa-miR-140-3p, hsa-miR-369-3p, hsa-miR-204-5p, hsa-miR-541-5p, hsa-miR-548c-5p, hsa-miR-1179, hsa-miR-656-3p, hsa-miR-378a-5p, hsa-miR-618, hsa-miR-508-3p, hsa-miR-616-3p, hsa-miR-16-2-3p, hsa-miR-335-3p, hsa-miR-548i, hsa-miR-1269a, hsa-miR-302b-5p, hsa-miR-223-3p, hsa-miR-532-3p,
hsa-miR-499a-5p, hsa-miR-125b-5p, hsa-miR-539-5p, hsa-miR-557, hsa-miR-1262, hsa-miR-519a-3p, hsa-miR-320a-3p, hsa-miR-1468-5p, hsa-miR-197-3p, hsa-miR-517c-3p, hsa-miR-1264, hsa-miR-149-3p, hsa-miR-145-5p, hsa-miR-140-5p, hsa-miR-1228-5p, hsa-miR-23a-5p, hsa-miR-330-5p, hsa-let-7b-3p, hsa-miR-98-5p, hsa-miR-135a-5p, hsa-miR-553, hsa-miR-129-5p, hsa-miR-29a-5p, hsa-miR-559, hsa-miR-520f-3p,
hsa-miR-340-3p, hsa-miR-371a-3p, hsa-miR-328-3p, hsa-miR-526b-3p, hsa-miR-617, hsa-miR-29c-3p, hsa-miR-486-5p, hsa-miR-1276, hsa-miR-548m, hsa-let-7e-3p, hsa-miR-374b-3p, hsa-miR-620, hsa-miR-519e-5p, hsa-miR-196b-5p, hsa-miR-664a-3p, hsa-miR-520e-3p, hsa-miR-514a-3p, hsa-miR-194-5p, hsa-miR-320b, hsa-miR-372-3p, hsa-miR-548l, hsa-miR-518f-3p, hsa-miR-302a-3p, hsa-miR-449b-5p, hsa-miR-29a-3p,
hsa-miR-501-5p, hsa-miR-129-1-3p, hsa-miR-331-5p, hsa-miR-484, hsa-miR-126-5p, hsa-miR-18a-3p, hsa-miR-192-5p, hsa-miR-1197, hsa-miR-658, hsa-miR-135a-3p, hsa-miR-377-5p, hsa-miR-22-3p, hsa-miR-1185-5p, hsa-miR-576-5p, hsa-miR-1915-5p, hsa-miR-605-5p, hsa-miR-548n
